# common hepatic duct

Organism: Mus musculus
Source: Alliance of Genome Resources curated wild-type expression
Aspect: anatomical structure

Genes expressed here (1):
- Cdh1 (cadherin 1): (TS26, immunohistochemistry) PMID:38862768

Identifier: EMAPA:19101
Parent terms: part of hepatic duct extrahepatic part
